microRNA set: CRYGEP
Species: Homo sapiens
Database: miEAA, miRTarBase mature

microRNAs (1):
hsa-let-7d-5p
